Gene list: 12036940-Table2
Species: Homo sapiens
Database: Harmonizome dataset GeneSigDB Published Gene Signatures
Study: PMID:12036940
Link: http://genesigdb.org/genesigdb/signaturedetail.jsp?signatureId=12036940-Table2
Set type: PubMedID
Association: gene-PubMedID associations by PubMedID of publication reporting gene signature
Measurement: association by data aggregation

Genes (37):
ABI2, ABT1, ASB1, ATP8B1, B3GALT4, BUD31, CAMSAP1, CHTOP, CNST, COQ6, CYP2D6, DNAJB12, DSTN, FAM217A, GIPC1, GORASP1, GTF2A2, HIBADH, ITGA2B, LPAR2, MCTS1, NCAM1, NDUFS4, NOP53, PA2G4,
PARK7, PCGF5, RAB4A, RDH11, RPL22, RPP25L, RRH, SEC11A, SEPHS1, SIGLEC5, SLC25A20, TINF2
